# plasminogen activation

Organism: Bos taurus
Source: Gene Ontology annotations
Aspect: biological process
Evidence codes: IBA biological aspect of ancestor; IDA direct assay; IEA electronic annotation

The process in which inactive plasminogen is processed to active plasmin. This process includes cleavage at an internal Arg-Val site to form an N-terminal A-chain and C-terminal B-chain held together by a disulfide bond, and can include further proteolytic cleavage events to remove the preactivation peptide.

Genes annotated directly (5):
- F11 (coagulation factor XI): involved in, IEA; IBA
- PLAU (plasminogen activator, urokinase): involved in, IBA; IEA
- TMPRSS9 (transmembrane serine protease 9): involved in, IBA
- PLAT (plasminogen activator, tissue type): involved in, IDA PMID:8186264; IEA; IBA
- KLKB1 (kallikrein B1): involved in, IBA

Genes annotated directly: involved in, IEA (4):
APOH, FGG, PGK1, PLAUR

Identifier: GO:0031639
Synonyms: cleavage of plasminogen to plasmin
Parent terms: is a zymogen activation
